Organism: Homo sapiens
Source: miEAA, NPInter mature

microRNAs (1):
- hsa-miR-149-3p

microRNA set: RBM7
